Organism: Homo sapiens
Source: miEAA, TransmiR Transcription factors precursor

microRNAs (82):
hsa-mir-106b hsa-mir-11401 hsa-mir-12119 hsa-mir-12135 hsa-mir-1243 hsa-mir-128-1 hsa-mir-128-2 hsa-mir-1284 hsa-mir-1296 hsa-mir-1469 hsa-mir-1825 hsa-mir-2110 hsa-mir-218-1 hsa-mir-2355 hsa-mir-2467 hsa-mir-25 hsa-mir-3120 hsa-mir-3122 hsa-mir-3128 hsa-mir-3145 hsa-mir-3152 hsa-mir-3175 hsa-mir-3189 hsa-mir-3198-2 hsa-mir-33a
hsa-mir-33b hsa-mir-34a hsa-mir-3529 hsa-mir-3610 hsa-mir-3651 hsa-mir-3666 hsa-mir-424 hsa-mir-4296 hsa-mir-4312 hsa-mir-4329 hsa-mir-4482 hsa-mir-4512 hsa-mir-4516 hsa-mir-4653 hsa-mir-4654 hsa-mir-4665 hsa-mir-4750 hsa-mir-4751 hsa-mir-4761 hsa-mir-4779 hsa-mir-4803 hsa-mir-503 hsa-mir-504 hsa-mir-548aq hsa-mir-548ar
hsa-mir-548e hsa-mir-548j hsa-mir-556 hsa-mir-558 hsa-mir-5692c-2 hsa-mir-5705 hsa-mir-597 hsa-mir-6073 hsa-mir-613 hsa-mir-616 hsa-mir-633 hsa-mir-635 hsa-mir-6511a-2 hsa-mir-6511a-3 hsa-mir-664a hsa-mir-6735 hsa-mir-6738 hsa-mir-6758 hsa-mir-676 hsa-mir-6770-2 hsa-mir-6777 hsa-mir-6780b hsa-mir-6796 hsa-mir-6832 hsa-mir-6862-1
hsa-mir-6862-2 hsa-mir-7157 hsa-mir-766 hsa-mir-7849 hsa-mir-8075 hsa-mir-8082 hsa-mir-93

microRNA set: ATF4
